Organism: Homo sapiens
Source: Enrichr library GO Biological Process 2026
Set type: genes annotated to a Gene Ontology biological process
Resource: http://www.geneontology.org/

Genes (98):
ITGB3, TREM2, PAK1, TM9SF4, P2RY6, ITGB1, SRPX, ICAM4, NOS2, ARHGAP12, FYN, MYH9, CEACAM4, TLR4, ALOX15, IFNG, CD302, PIP5K1C, NR1H3, TGM2, GSN, SYK, SYT7, AGER, FCER2,
CD93, ITGAV, LIMK1, LTAP1, HAVCR1, MSR1, HMGB1, ELMO1, TYRO3, PIP5K1A, JMJD6, ITGAM, DOCK1, ADORA1, TICAM2, VAV3, ELANE, RAB14, MESD, ADGRB1, ABL1, MARCO, ANXA11, FGR, VAV2,
YES1, TAFA4, MYD88, PLA2G6, ANXA1, SRC, CD14, SH3BP1, ARHGAP25, PTK2, PECAM1, AXL, ADORA2A, LYN, HCK, RAB11FIP2, ANXA3, GAS6, PLD4, CLCN2, FCGR2B, MYO1G, PRKCD, CDC42, ITGB2,
CORO1C, VAMP7, ITGAX, TYROBP, PLPP4, LRP1, FCGR1A, AIF1, SLC11A1, CORO1A, CD36, DNASE2, PLD2, LDLR, RARA, PRKCE, BIN2, GULP1, MST1R, TIMD4, BLTP1, VAV1, MERTK

Set: Phagocytosis (GO:0006909)
